Relations of Homo sapiens PARP14 in curated interaction databases, through Pathway Commons

PARP14 interacts with ATG16L1 (BioGRID) [PMID 37689310]; CNOT7 (BioGRID) [PMID 29395067]; CUL2 (IntAct/BioGRID) [PMID 21145461]; DCAF4 (BioGRID) [PMID 37689310]; DCAF8 (BioGRID) [PMID 33961781]; DCPS (BioGRID) [PMID 29478914]; DTX3L (BioGRID) [PMID 24886089]; EEF1AKMT3 (BioGRID) [PMID 33961781]; FAM174A (BioGRID) [PMID 33961781]; FCER2 (BioGRID) [PMID 21081493]; FYCO1 (BioGRID) [PMID 33961781]; GAN (BioGRID) [PMID 26460568]; GPI (BioGRID/HPRD) [PMID 17875708]; HDAC2 (BioGRID) [PMID 21081493]; HDAC3 (BioGRID) [PMID 21081493]; HRAS (BioGRID) [PMID 30639242]; IKBKG (BioGRID) [PMID 23575687]; KDM4B (BioGRID) [PMID 33961781]; LRRC31 (BioGRID) [PMID 33005030]; MKI67 (IntAct/BioGRID) [PMID 26949251]; PARP10 (BioGRID) [PMID 23473667]; PARP9 (BioGRID) [PMID 24886089]; PLEKHA4 (BioGRID) [PMID 31091453]; PNPLA1 (BioGRID) [PMID 33961781]; RNF123 (BioGRID) [PMID 29676528].
PARP14 interacts with RNF166 (BioGRID) [PMID 33961781]; RPA1 (BioGRID) [PMID 24332808]; RPA2 (BioGRID) [PMID 24332808]; RPA3 (BioGRID) [PMID 24332808]; SLFN11 (BioGRID) [PMID 33536335]; STAT6 (IntAct/DIP/BioGRID) [PMID 16537510]; SUZ12 (BioGRID) [PMID 27634302]; TRIM67 (BioGRID) [PMID 36215168]; TYROBP (BioGRID) [PMID 33961781]; VIRMA (BioGRID) [PMID 29507755]; WDR5 (BioGRID) [PMID 33022573]; ZNRD2 (BioGRID) [PMID 33961781].